Organism: Homo sapiens
Source: Harmonizome dataset DisGeNET Gene-Disease Associations
Set type: disease
Association: gene-disease associations curated from genetic association studies
Measurement: genetic association by data aggregation from genome-wide association and other genetic association studies

Genes (22):
NFE2L2 PLP1 EPHA2 RECQL4 ENOSF1 PTPRH SERPINB3 CD68 DEFB4A MECP2 VTN PSAP IFNL3 SCLT1 TREM1 ELK4 CDSN GABPA IFNG DEFB4B SLC2A1 ALB

Set: Hepatic Infection
Link: https://www.disgenet.org/browser/0/1/0/C1112211
